# DNA topological change

Organism: Candida albicans SC5314
Source: Gene Ontology annotations
Aspect: biological process
Evidence codes: IBA biological aspect of ancestor

The process in which a transformation is induced in the topological structure of a double-stranded DNA helix, resulting in a change in linking number.

Genes annotated directly (2):
- CAALFM_C304740CA (DNA topoisomerase 3): involved in, IBA
- TOP1 (DNA topoisomerase 1): involved in, IBA

Identifier: GO:0006265
Parent terms: is a DNA metabolic process; is a DNA conformation change
